Organism: Bos taurus
Source: Gene Ontology annotations
Aspect: molecular function
Evidence codes: IEA electronic annotation

Genes annotated directly (1):
- ATR (ATR serine/threonine kinase): enables, IEA

GO term: histone H2AXS139 kinase activity
Catalysis of the reaction: histone H2AX-serine (position 139) + ATP = histone H2AX-phosphoserine (position 139) + ADP. This reaction is the addition of a phosphate group to the serine residue at position 139 of histone variant H2AX.
Identifier: GO:0035979
Parent terms: is a protein serine/threonine kinase activity; is a histone H2AX kinase activity
